Severe intellectual disability
Homo sapiens, DisGeNET, all sources

UMLS: C0036857
Class: Mental or Behavioral Dysfunction

Score 0.1 to 0.3 (334):
MECP2, MEF2C, TCF4, SLC16A2, FOXG1, ATRX, DMD, L1CAM, PAH, UBE2A, NRXN1, ZEB2, IQSEC2, DCX, GRIN1, HNRNPU, PAK3, TSC2, PRSS12, SLC9A6, ARHGEF9, CNTNAP2, FOXP1, GATAD2B, ZSWIM6,
EHMT1, ARX, NALCN, AGTR2, CAMK2G, CTNNB1, CTNND2, DAG1, EEF1A2, EIF2S3, NAGLU, NFIX, PTCH1, RPS6KA3, SCN8A, SPTAN1, STXBP1, UBE3A, KDM5C, CRADD, AP4M1, MED12, HUWE1, SATB2, AP4E1,
FRRS1L, CYFIP2, POMT2, CRBN, LARP7, POMGNT1, TBC1D23, MBD5, SHROOM4, ASXL3, MED25, PHF6, PIGO, UBE3B, TIMM50, ASPM, ACAT1, ACO2, ACOX1, AHSG, ARG1, ATIC, KIF1A, BCS1L, CACNA1D,
CAMK2A, CDK6, CLCN4, COX15, CSTB, NKX2-5, CTBP1, CTNNA2, CTSD, CYB5A, DDX3X, CYB5R3, DLG3, DMPK, DYNC1I2, DNMT3A, DYRK1A, ECHS1, PHC1, EML1, EPB41L1, ACSL4, FKTN, FGFR3, FOXE1,
MTOR, FUCA1, GAMT, GCK, GDI1, GLI3, GRIA3, GRIK2, GRIN2A, GRIN2B, HCFC1, HTT, HMGCL, HNMT, NDST1, INS, PDX1, ITPR1, KCNH1, KCNJ6, KCNJ11, AFF3, LETM1, MGAT2, KMT2A,
MT-ATP6, NAGA, NDUFA2, COXFA4, NDUFA9, NDUFA10, NDUFS1, NDUFS2, NDUFS3, NDUFV1, NDUFS4, NDUFS8, NDUFV2, NTRK2, PAK1, PDHA1, SLC26A4, PEX1, PEX6, PEX7, PHYH, PIGC, PPT1, PEX5, RAD21,
CLIP1, SARS1, SDHA, ST3GAL3, STIL, SMARCA2, SON, STAT3, ABCC8, SURF1, SYP, TAF13, NKX2-1, TSPAN7, TPO, TSHB, TSHR, SLC35A2, EZR, WHCR, NSD2, NELFA, ZIC1, ZNF711, ZNF41,
TUBA1A, PAX8, TUSC3, KAT6A, USP9X, SMC1A, CUL4B, OFD1, DCHS1, SUCLG1, ST3GAL5, AP1S2, CACNA1G, HERC2, SEMA5A, SMC3, LARGE1, AIMP1, COPB2, TRIP12, ZNHIT3, SNAP29, MED23, ARHGEF6, PIGL,
TECR, CEP135, FRMPD4, KIF14, AMMECR1, BCAP31, WARS2, COG5, ARFGEF2, POMT1, AP4B1, KDM5B, CPLX1, MID2, CIT, IL1RAPL1, AP4S1, ERLIN2, MAN1B1, PNKP, CNKSR2, RAB3GAP1, RAB18, CEP152, TNIK,
POGZ, ANKLE2, NCAPD3, WASHC4, SLC35A3, KAT6B, KCNE5, FTSJ1, RAB3GAP2, NIPBL, RTTN, C2CD3, WIPI2, UQCRQ, AHDC1, PGAP2, DCPS, PYCR2, GMPPB, SLC45A1, NDUFA13, NIN, TACO1, RSRC1, MBTPS2,
LIPT1, OTUD6B, SUFU, FGFRL1, NANS, PRMT7, NDE1, CC2D1A, NSUN2, TMEM70, SOBP, LINS1, SETD5, TRAPPC14, SLC35C1, FOXRED1, PIGV, FRMD4A, CDK5RAP2, CPAP, HDAC8, NDUFA12, KLHL7, FMN2, KNL1,
FERRY3, THOC2, PCDH19, STEEP1, SMOC1, PLEKHG2, TMEM237, UPF3B, NDUFAF5, MBOAT7, FKRP, TMEM231, FAT4, ROGDI, SRD5A3, MCPH1, FBXO31, ALG13, UBA5, ZC3H14, L2HGDH, PGAP1, EDC3, CEP63, SLC19A3,
LMAN2L, TRAPPC9, TMEM107, SLC9A7, MFSD2A, PPP1R15B, PIGY, TMEM67, RFT1, NDUFAF2, PGAP3, RAB39B, TRAPPC6B, MTFMT, METTL23, WDR81, TBC1D20, UROC1, NDUFAF6, PTCHD1, B3GALNT2, SASS6, AFG2A, ASXL1, PIGW,
SLC13A5, WDR62, UNC80, ZNF81, NDUFS7, KIF7, SLC6A17, USP27X, PET100

Score below 0.1, mostly text-mined (94):
- CDKL5 (cyclin dependent kinase like 5)
- CASK (calcium/calmodulin dependent serine protein kinase)
- ATR (ATR checkpoint kinase)
- SHANK3 (SH3 and multiple ankyrin repeat domains 3)
- HTC2 (hypertrichosis 2 (generalized, congenital))
- ARSD (arylsulfatase D)
- FMR1 (fragile X messenger ribonucleoprotein 1)
- IMPA1 (inositol monophosphatase 1)
- SLC1A4 (solute carrier family 1 member 4)
- HERC1 (HECT and RLD domain containing E3 ubiquitin protein ligase family member 1)
- NEXMIF (neurite extension and migration factor)
- ACY1 (aminoacylase 1)
- ADA (adenosine deaminase)
- ADK (adenosine kinase)
- ATP1A1 (ATPase Na+/K+ transporting subunit alpha 1)
- CAMK2B (calcium/calmodulin dependent protein kinase II beta)
- CDH15 (cadherin 15)
- CHRNA7 (cholinergic receptor nicotinic alpha 7 subunit)
- CLTC (clathrin heavy chain)
- DBT (dihydrolipoamide branched chain transacylase E2)
- DDX11 (DEAD/H-box helicase 11)
- DNM1 (dynamin 1)
- DYNC1H1 (dynein cytoplasmic 1 heavy chain 1)
- DPAGT1 (dolichyl-phosphate N-acetylglucosaminephosphotransferase 1)
- FGD1 (FYVE, RhoGEF and PH domain containing 1)
- HRAS (HRas proto-oncogene, GTPase)
- IGF1R (insulin like growth factor 1 receptor)
- IL1A (interleukin 1 alpha)
- IL1B (interleukin 1 beta)
- IL6 (interleukin 6)
- IRAK1 (interleukin 1 receptor associated kinase 1)
- KRAS (KRas proto-oncogene, GTPase)
- MAOA (monoamine oxidase A)
- MRC1 (mannose receptor C-type 1)
- MTHFR (methylenetetrahydrofolate reductase)
- NTRK1 (neurotrophic receptor tyrosine kinase 1)
- OPHN1 (oligophrenin 1)
- MAP2K1 (mitogen-activated protein kinase kinase 1)
- PYCR1 (pyrroline-5-carboxylate reductase 1)
- RAC3 (Rac family small GTPase 3)
- RASGRF1 (Ras protein specific guanine nucleotide releasing factor 1)
- RB1 (RB transcriptional corepressor 1)
- SCN1A (sodium voltage-gated channel alpha subunit 1)
- SCN2A (sodium voltage-gated channel alpha subunit 2)
- ITSN1 (intersectin 1)
- SLC25A1 (solute carrier family 25 member 1)
- SMARCB1 (SWI/SNF related BAF chromatin remodeling complex subunit B1)
- SOS1 (SOS Ras/Rac guanine nucleotide exchange factor 1)
- TADA2A (transcriptional adaptor 2A)
- TBX1 (T-box transcription factor 1)
- TSC1 (TSC complex subunit 1)
- XIST (X inactive specific transcript)
- XPA (XPA, DNA damage recognition and repair factor)
- ALDH5A1 (aldehyde dehydrogenase 5 family member A1)
- NAA10 (N-alpha-acetyltransferase 10, NatA catalytic subunit)
- GEMIN2 (gem nuclear organelle associated protein 2)
- PPM1D (protein phosphatase, Mg2+/Mn2+ dependent 1D)
- SYNGAP1 (synaptic Ras GTPase activating protein 1)
- SCAF11 (SR-related CTD associated factor 11)
- ARHGEF2 (Rho/Rac guanine nucleotide exchange factor 2)
- ADGRG1 (adhesion G protein-coupled receptor G1)
- NHERF2 (NHERF family PDZ scaffold protein 2)
- SRGAP3 (SLIT-ROBO Rho GTPase activating protein 3)
- PQBP1 (polyglutamine binding protein 1)
- SHANK2 (SH3 and multiple ankyrin repeat domains 2)
- MAPK8IP3 (mitogen-activated protein kinase 8 interacting protein 3)
- SZT2 (SZT2 subunit of KICSTOR complex)
- MED13L (mediator complex subunit 13L)
- ADNP (activity dependent neuroprotector homeobox)
- SHC2 (SHC adaptor protein 2)
- EPC2 (enhancer of polycomb 2)
- ADA2 (adenosine deaminase 2)
- GTPBP2 (GTP binding protein 2)
- CNNM2 (cyclin and CBS domain divalent metal cation transport mediator 2)
- DYM (dymeclin)
- CHD7 (chromodomain helicase DNA binding protein 7)
- ASH1L (ASH1 like histone lysine methyltransferase)
- SLC2A4RG (SLC2A4 regulator)
- SNX14 (sorting nexin 14)
- ARID1B (AT-rich interaction domain 1B)
- CIP2A (cellular inhibitor of PP2A)
- TRPV4 (transient receptor potential cation channel subfamily V member 4)
- TCTN1 (tectonic family member 1)
- TUBB1 (tubulin beta 1 class VI)
- FAR1 (fatty acyl-CoA reductase 1)
- KIRREL3 (kirre like nephrin family adhesion molecule 3)
- WDR73 (WD repeat domain 73)
- C12orf57 (chromosome 12 open reading frame 57)
- TADA1 (transcriptional adaptor 1)
- DGKK (diacylglycerol kinase kappa)
- LYPD4 (LY6/PLAUR domain containing 4)
- ZDHHC15 (zDHHC palmitoyltransferase 15)
- ALG14 (ALG14 UDP-N-acetylglucosaminyltransferase subunit)
- IBA57 (iron-sulfur cluster assembly factor IBA57)
